Kinase: HIPK1 (homeodomain interacting protein kinase 1)
Organism: Homo sapiens
Source: PTMsigDB
Category: kinase substrate sites from in vitro kinase-to-phosphosite screens

Substrates and sites (38):
- PALMD (palmdelphin): T198
- MTUS1 (microtubule associated scaffold protein 1): S1214
- GATAD2A (GATA zinc finger domain containing 2A): S100
- GATAD2B (GATA zinc finger domain containing 2B): S122; T120
- MEPCE (methylphosphate capping enzyme): S69
- SEC16A (SEC16 homolog A, endoplasmic reticulum export factor): S1905; S153
- DCP1A (decapping mRNA 1A): S485; S487
- MAP3K2 (mitogen-activated protein kinase kinase kinase 2): S164
- CTTN (cortactin): T399; T401
- PRRC2C (proline rich coiled-coil 2C): T2682
- APC (APC regulator of Wnt signaling pathway): S941
- PPP1R35 (protein phosphatase 1 regulatory subunit 35): S45; S52
- SMC4 (structural maintenance of chromosomes 4): T44
- HIPK1 (homeodomain interacting protein kinase 1): S355; T351
- TOMM70 (translocase of outer mitochondrial membrane 70): S91
- ACSS2 (acyl-CoA synthetase short chain family member 2): S30
- ZEB1 (zinc finger E-box binding homeobox 1): T635
- EIF2A (eukaryotic translation initiation factor 2A): T487
- RAMAC (RNA guanine-7 methyltransferase activating subunit): S36
- PARD3 (par-3 family cell polarity regulator): S962
- SRRM2 (serine/arginine repetitive matrix 2): S2398
- GTF2I (general transcription factor IIi): S210; S214
- EPN1 (epsin 1): S428
- PCBP1 (poly(rC) binding protein 1): S190
- CARHSP1 (calcium regulated heat stable protein 1): S32; S41
- HNRNPU (heterogeneous nuclear ribonucleoprotein U): S252
- OTUD5 (OTU deubiquitinase 5): S40
- ABLIM1 (actin binding LIM protein 1): S115
- EML4 (EMAP like 4): S146
- FOXK1 (forkhead box K1): S445
- GTF2F1 (general transcription factor IIF subunit 1): T389
- FKBP4 (FKBP prolyl isomerase 4): S15
- RCN1 (reticulocalbin 1): T76
- MON1B (MON1 vesicular trafficking associated B): S61
- PRP4K (pre-mRNA processing factor kinase PRP4K): S580
- SCRIB (scribble planar cell polarity protein): S1448
- AKT1S1 (AKT1 substrate 1): S82
- IRF2BP2 (interferon regulatory factor 2 binding protein 2): S175; S240
